Organism: Drosophila melanogaster
Source: Gene Ontology annotations
Aspect: molecular function
Evidence codes: IBA biological aspect of ancestor; IDA direct assay; ISS sequence or structural similarity

Genes annotated directly (2):
- Eaat1 (Excitatory amino acid transporter 1): enables, IDA PMID:9664622; IBA
- Eaat2 (Excitatory amino acid transporter 2): enables, ISS PMID:9989583

Further genes annotated to more specific terms (3):
- dmGlut (Dietary and metabolic glutamate transporter)
- GC2 (Glutamate Carrier 2)
- GC1 (Glutamate Carrier 1)

GO term: glutamate:sodium symporter activity
Enables the transfer of a solute or solutes from one side of a membrane to the other according to the reaction: glutamate(out) + Na+(out) = glutamate(in) + Na+(in).
Identifier: GO:0015501
Synonyms: sodium/excitatory glutamate symporter activity
Parent terms: is a amino acid:sodium symporter activity; is a sodium:dicarboxylate symporter activity
Child terms with annotated genes: high-affinity L-glutamate transmembrane transporter activity (3)
